cell migration in diencephalon
Rattus norvegicus, Gene Ontology annotations

The orderly movement of a cell that will reside in the diencephalon.

Identifier: GO:0061381
Parent terms: is a forebrain cell migration; part of diencephalon development
Aspect: biological process
Evidence codes: ISO sequence orthology

Genes annotated directly (1):
- Foxb1 (forkhead box B1): involved in, ISO
